Organism: Brugia malayi
Source: WormBase anatomy annotations

Genes expressed here (1):
- Bma-dpy-18.2 (Uncharacterized protein): WBPaper00005678

Structure: vulva
female genital.
Identifier: WBbt:0006748
Parent terms: is a hermaphrodite-specific; is a sex organ; part of midbody; part of egg-laying apparatus
